ectodermal dysplasia and immunodeficiency 1
Drosophila melanogaster, Alliance of Genome Resources disease annotations

An ectodermal dysplasia and immunodeficiency that is characterized by onset of recurrent severe infections due to immunodeficiency in early infancy or in the first years of life and that has material basis in hemizygous mutation in the IKK-gamma gene (IKBKG) on chromosome Xq28.

Identifier: DOID:0081078
Synonyms: anhidrotic ectodermal dysplasia with immunodeficiency, osteopetrosis, and lymphedema; EDAID1; OLEDAID; XHM-ED; X-linked hyper-IgM immunodeficiency with hypohidrotic ectodermal dysplasia
Parent terms: is a CD40 ligand deficiency; is a ectodermal dysplasia and immune deficiency; is a osteopetrosis; is a lymphedema
Evidence codes: IEA electronic annotation

Associated genes (1):
- key (kenny): implicated via orthology, IEA based on IKBKG (Hsa)
